Organism: Homo sapiens
Source: Enrichr library DepMap CRISPR GeneDependency CellLines 2023
Set type: genes whose CRISPR knockout reduces the fitness of a cancer cell line
Resource: https://depmap.org/

Genes (566):
AARS2, AASDHPPT, ABCA4, ABHD17A, ABRAXAS1, ACACA, ACAP2, ACP7, ADSS2, AHNAK, AIFM1, AKR1D1, ALKBH3, ALKBH6, AMY2A, ANKRD52, ANKRD65, AP3S1, APRT, ARF6, ARHGEF5, ARMC5, ARRB1, ASH2L, ATAD3A,
ATMIN, ATP11B, ATP23, ATP5MC2, ATP5ME, ATP5MG, AURKAIP1, AVPR1A, BAP1, BBLN, BCAN, BCL7A, BCOR, BLM, BLTP2, BMAL1, BNIP3, BRD1, BRD2, BRI3, BRMS1, BTAF1, BTBD7, C16orf95, C17orf58,
C18ORF21, C19orf25, C1QBP, C8orf33, C9orf78, CA5A, CACNA1G, CACYBP, CAD, CAMLG, CAMSAP3, CAND1, CAPNS1, CARM1, CASC3, CBLL1, CBX1, CC2D1B, CCDC12, CCDC137, CCDC25, CCNP, CDHR5, CDIN1, CDK10,
CDK5RAP3, CDK6, CEBPA, CELA2A, CENPF, CENPX, CEP131, CEP350, CEP55, CHCHD3, CHST4, CHTF18, CIRSR, CIT, CITED4, CKS2, CLDN6, CLSTN3, CLUH, COA7, COASY, COQ2, COQ8B, CORO6, COX4I1,
COX6B1, COXFA4, CPAMD8, CPNE5, CPT1A, CS, CSTF2, CTBP2, CTC1, CUL2, CYC1, DAZAP1, DCAF15, DCAF6, DCP2, DDA1, DDX1, DEF8, DENND10, DHX35, DICER1, DIDO1, DLD, DMRTB1, DNAJC19,
DNLZ, DPF1, DPH1, DPPA3, DPY30, DRAP1, DRC8, DRICH1, DROSHA, DUXA, ECH1, EED, EEF1A1, EEFSEC, EFNA3, EHMT2, EIF3K, EIF3L, EIF4H, ELOF1, EMC4, EMC8, EMILIN1, ENHO, ENPP7,
ENSA, EP300, ERAL1, EXOC2, EXOC8, EZH2, FAAP100, FAAP24, FAF2, FAM25A, FANCA, FANCM, FASN, FBLIM1, FBP2, FBXO17, FCGR1A, FDFT1, FERMT3, FLII, FOXN1, GABARAP, GATA3, GATAD2A, GATC,
GET4, GGN, GGTLC1, GIT1, GLMN, GLRX3, GLRX5, GLTP, GMFG, GMNN, GOLT1B, GON4L, GPATCH1, GPC2, GPI, GPR137, GRAP, H2AC8, H3-3B, H4C7, HAP1, HAPLN2, HEXIM1, HIC2, HID1,
HIGD2A, HMGCLL1, HNRNPA1, HNRNPA2B1, HPD, HPF1, HS1BP3, HSD17B7, HSF1, HSPA14, ICAM5, IDI1, IFITM2, IGF2BP2, IGFLR1, IGFN1, IL17C, INS, INSL5, INTS10, INTS14, INTS15, INTS4, IRS2, ISL1,
IST1, ISYNA1, JMJD6, KAT7, KCNJ9, KCTD9, KDM8, KIF14, KIF18B, KIFBP, KLHL12, KMT2B, KMT2D, KMT5B, KRT8, KRT83, KRTAP21-1, LACTB, LARP1, LARP4, LARP4B, LARP7, LCE1F, LCE2C, LDB1,
LDLRAD1, LENG1, LENG8, LIAS, LIG1, LIN37, LIN9, LRFN1, LRP8, LRRC15, LRRC71, LSM14A, LST1, LYSMD1, MAEA, MAFG, MAG, MAGOHB, MAP2K7, MARVELD3, MCMBP, MECR, MED10, MED15, MED19,
MED7, MEIOC, MEST, METTL1, METTL17, MGAT1, MICOS10, MIIP, MKRN1, MLKL, MMP23B, MPP3, MRE11, MRM2, MRPL17, MRPL22, MRPL24, MRPL28, MRPL54, MRPL58, MRPL9, MRPS15, MRPS17, MRPS2, MRPS25,
MRPS26, MRPS27, MRPS35, MSI2, MTMR4, MTRF1L, MTRFR, MTRR, MUC20, MYBL2, MYCN, MYO18A, MYO9B, MYT1L, NAA38, NAA40, NACA2, NAF1, NCOR1, NDE1, NDUFA13, NDUFA6, NDUFA8, NDUFB1, NFE2L3,
NFKBIE, NIPBL, NISCH, NPB, NPHS1, NPM1, NR2C2AP, NRBF2, NRROS, NUP188, NUP35, NXT1, OGA, OLA1, ORC3, OTUD5, P3H4, PAIP1, PARN, PARS2, PATZ1, PC, PCGF1, PCM1, PCNP,
PDCD6, PDCD6IP, PDIA4, PDZD4, PDZK1, PER2, PGAP6, PGGHG, PGM3, PIEZO1, PIGH, PIGY, PIK3CA, PINX1, PIP4K2C, PITRM1, PKP1, PLAC9, PLEKHF1, PLEKHM1, PMVK, PNISR, PNKP, POGZ, POLR2M,
POT1, POU2F1, PPCS, PPIH, PPM1G, PPM1H, PPME1, PPP2R5E, PRDX2, PROCA1, PRPF39, PRR30, PRRC2A, PRX, PSENEN, PSMG1, PSTK, PTBP1, PTCD1, PTMS, PXDN, RAB1A, RAB7A, RABEPK, RABIF,
RAD23A, RALA, RALGAPA1, RANBP1, RANBP9, RBM12, RBM33, RBSN, RCOR2, RCSD1, REV3L, RFWD3, RGP1, RHBDF1, RHBDF2, RHOF, RILP, RIT1, RMI2, RND1, RNF166, RNF168, RNF40, RPL13A, RPL15,
RPL21, RPL23A, RPL35A, RPL36A, RPL6, RPL7L1, RPP25L, RPS10, RPS2, RPSA, RPUSD4, RRN3, RSPH9, RTRAF, RTTN, SACK1G, SAFB2, SAP130, SCG5, SCO1, SCRT1, SCYL1, SDHAF1, SDHB, SEC62,
SEPHS2, SEPSECS, SETD2, SFN, SIGLEC11, SINHCAF, SIX3, SLC25A38, SLC25A41, SLC25A5, SLC25A51, SLC29A2, SLC2A1, SLC30A9, SLC35A1, SLC7A10, SLX4, SMARCA4, SMARCC1, SMARCD1, SMG1, SMS, SNRNP48, SNRPA, SNRPD3,
SOWAHC, SOX30, SPATS1, SPRR1B, SRCIN1, SRRM2, SRSF4, SSBP3, ST3GAL1, STEEP1, STN1, STXBP1, SUMO2, SUZ12, TADA2A, TADA3, TAF3, TAF4, TAX1BP3, TBL1XR1, TDG, TEFM, TEN1, TFAP4, TGIF2,
THAP5, THOC6, TIMM50, TMEM147, TMEM216, TNFRSF8, TOR2A, TP53I3, TPRKB, TRIM61, TRIP13, TRMT6, TRMT61A, TRNAU1AP, TSEN34, TSFM, TSLIG3B, TSLIG3C, TTC7B, TWF1, TXNRD1, TYRO3, TYROBP, UBA6, UBAP2L,
UBE2O, UBE2V1, UBE2Z, UBR5, UPK1A, UQCC3, USE1, USP1, USP24, USP32, VEZF1, VOPP1, VPS45, VPS9D1, VTCN1, VTI1B, VWA5B2, WAPL, WDR26, WDR36, WDR70, WDR86, WDR88, WNT1, XAGE3,
YEATS2, YIPF3, YWHAZ, ZBTB32, ZC3H11A, ZC3H13, ZDHHC19, ZFC3H1, ZFP36L2, ZFR, ZNF143, ZNF236, ZNF469, ZNF566, ZNF658, ZNHIT1

Set: NB6
